PRDM5 (Homo sapiens): relations recorded in MSigDB transcription factor motif sets

PRDM5 has its expression controlled by ELF1; SPI1.